# negative regulation of heterotypic cell-cell adhesion (GO:0034115)

Organism: Mus musculus
Source: miEAA, GO Annotations indirect mature

microRNAs (42):
- mmu-let-7b-5p
- mmu-let-7e-5p
- mmu-miR-10a-5p
- mmu-miR-10b-5p
- mmu-miR-124-3p
- mmu-miR-125a-5p
- mmu-miR-125b-5p
- mmu-miR-136-5p
- mmu-miR-145a-5p
- mmu-miR-148a-3p
- mmu-miR-148b-3p
- mmu-miR-149-5p
- mmu-miR-152-3p
- mmu-miR-17-5p
- mmu-miR-1927
- mmu-miR-1933-3p
- mmu-miR-1960
- mmu-miR-19b-3p
- mmu-miR-1a-3p
- mmu-miR-23a-3p
- mmu-miR-26a-5p
- mmu-miR-27a-3p
- mmu-miR-297a-5p
- mmu-miR-29b-3p
- mmu-miR-301b-3p
- mmu-miR-324-3p
- mmu-miR-3473c
- mmu-miR-3473d
- mmu-miR-34b-5p
- mmu-miR-351-5p
- mmu-miR-362-5p
- mmu-miR-450b-3p
- mmu-miR-466l-3p
- mmu-miR-541-5p
- mmu-miR-615-5p
- mmu-miR-670-5p
- mmu-miR-674-5p
- mmu-miR-7a-5p
- mmu-miR-7b-5p
- mmu-miR-873a-5p
- mmu-miR-875-3p
- mmu-miR-9-5p
